Gene set: Ribonucleoprotein LSM domain, eukaryotic/archaea-type
Species: Homo sapiens
Database: Harmonizome dataset InterPro Predicted Protein Domain Annotations
Link: https://www.ebi.ac.uk/interpro/entry/IPR006649
Set type: protein domain
Association: protein-protein domain associations by sequence similarity to domain signatures
Measurement: association by computational motif search

Genes (17):
- LSM1 (LSM1 homolog, mRNA degradation associated)
- LSM2 (LSM2 homolog, U6 small nuclear RNA and mRNA degradation associated)
- LSM3 (LSM3 homolog, U6 small nuclear RNA and mRNA degradation associated)
- LSM4 (LSM4 homolog, U6 small nuclear RNA and mRNA degradation associated)
- LSM5 (LSM5 homolog, U6 small nuclear RNA and mRNA degradation associated)
- LSM6 (LSM6 homolog, U6 small nuclear RNA and mRNA degradation associated)
- LSM7 (LSM7 homolog, U6 small nuclear RNA and mRNA degradation associated)
- LSM8 (LSM8 homolog, U6 small nuclear RNA associated)
- NAA38 (N-alpha-acetyltransferase 38, NatC auxiliary subunit)
- SNRPB (small nuclear ribonucleoprotein polypeptides B and B1)
- SNRPD1 (small nuclear ribonucleoprotein D1 polypeptide)
- SNRPD2 (small nuclear ribonucleoprotein D2 polypeptide)
- SNRPD3 (small nuclear ribonucleoprotein D3 polypeptide)
- SNRPE (small nuclear ribonucleoprotein polypeptide E)
- SNRPF (small nuclear ribonucleoprotein polypeptide F)
- SNRPG (small nuclear ribonucleoprotein polypeptide G)
- SNRPN (small nuclear ribonucleoprotein polypeptide N)
